Gene list: sox14
Organism: Homo sapiens
Source: Harmonizome dataset GeneRIF Biological Term Annotations
Set type: biological term
Association: gene-biological term associations from literature-supported statements describing functions of genes
Measurement: association by literature curation
SRY (sex determining region Y)-box 14. This intronless gene encodes a member of the SOX (SRY-related HMG-box) family of transcription factors involved in the regulation of embryonic development and in the determination of the cell fate. The encoded protein may act as a transcriptional regulator after forming a protein complex with other proteins. Mutations in this gene are suggested to be responsible for the limb defects associated with blepharophimosis, ptosis, epicanthus inversus syndrome (BPES) and Mobius syndrome. [provided by RefSeq, Jul 2008] (NCBI Entrez Gene Database, 8403)

Genes (5):
FOXA2, MAS1, SOX14, SRY, ZNF274
